# MP_MIXED_CELLULAR_INFILTRATION_TO_DERMIS

Organism: Mus musculus
Source: MSigDB 2026.2.Mm, Mammalian Phenotype Ontology

gradual accumulation of mixed cell types in the dermis that are not normally found there

Members (16):
- Relb (Relb proto-oncogene, NFKB subunit)
- Ctse (cathepsin E)
- Ttc7 (tetratricopeptide repeat domain 7)
- Cdsn (corneodesmosin)
- Dsg4 (desmoglein 4)
- Hpgds (hematopoietic prostaglandin D synthase)
- Itgb2 (integrin beta 2)
- Zap70 (zeta-chain (TCR) associated protein kinase)
- Sharpin (SHANK-associated RH domain interacting protein)
- Brd4 (bromodomain containing 4)
- Uros (uroporphyrinogen III synthase)
- Vdr (vitamin D (1,25-dihydroxyvitamin D3) receptor)
- Rag1 (recombination activating 1)
- Cst6 (cystatin E/M)
- Il22 (interleukin 22)
- Ifih1 (interferon induced with helicase C domain 1)

Exact source: MP:0001246
